meiotic sister chromatid cohesion, centromeric
Sus scrofa, Gene Ontology annotations

The cell cycle process in which centromeres of sister chromatids are joined during meiosis.

Identifier: GO:0051754
Synonyms: centromeric meiotic sister chromatin cohesion; meiotic sister chromatid cohesion at centromere; sister chromatid cohesion at centromere at meiosis I
Parent terms: is a meiotic sister chromatid cohesion; is a centromeric sister chromatid cohesion
Aspect: biological process
Evidence codes: IBA biological aspect of ancestor; IEA electronic annotation

Genes annotated directly (1):
- MEIKIN (meiotic kinetochore factor): involved in, IEA; IBA

Genes annotated directly: involved in, IBA (4):
- BUB1 (BUB1 mitotic checkpoint serine/threonine kinase)
- BUB1B (BUB1 mitotic checkpoint serine/threonine kinase B)
- PPP2R1B (protein phosphatase 2 scaffold subunit Abeta)
- PPP2R1A (protein phosphatase 2 scaffold subunit Aalpha)
